# mitochondrion inheritance

Organism: Aspergillus nidulans FGSC A4
Source: Gene Ontology annotations
Aspect: biological process
Evidence codes: IEA electronic annotation

The distribution of mitochondria, including the mitochondrial genome, into daughter cells after mitosis or meiosis, mediated by interactions between mitochondria and the cytoskeleton.

Genes annotated directly: involved in, IEA (6):
ANIA_00673, ANIA_01093, ANIA_05786, ANIA_08874, gem1, phb1

Identifier: GO:0000001
Synonyms: mitochondrial inheritance
Parent terms: is a organelle inheritance; is a mitochondrion distribution
